Organism: Homo sapiens
Source: singleCellBase
Tissue: Esophagus

Markers, PMID 31892341 (1):
KRT4

Cell type: Stratified keratinocytes, Esophagus
Papers: scRNA-seq assessment of the Human lung, spleen, and esophagus tissue stability after cold preservation
